Organism: Mus musculus
Source: Enrichr library KOMP2 Mouse Phenotypes 2022
Set type: genes associated with a phenotype
Resource: https://www.mousephenotype.org/

Genes (23):
Aldoc, Arap1, Casp4, Catsper3, Cdh26, DUSP13, Eps8l1, Gpank1, Gpsm1, Kcnj3, Klk4, Nadsyn1, Nmral1, Parp12, Pfn4, Phpt1, Plcb2, Pnck, Spata6, Syt17, Taar6, Thpo, Trappc2

Gene set: Decreased Pulmonary Ventilation (MP:0005576)
